Disease: immunodeficiency 66
Species: Homo sapiens
Database: Rat Genome Database disease ontology annotations
Description: A primary immunodeficiency disease characterized by onset in infancy of recurrent bacterial infections and defective immune cell migration and chemotaxis primarily in neutrophils although other cell types may also be affected that has material basis in homozygous or compound heterozygous mutation in the MKL1 gene on chromosome 22q13.1-q13.2.
Identifier: DOID:0111998
Synonyms: IMD66; MRTFA-RELATED CONDITION
Parent terms: is a autosomal recessive disease; is a primary immunodeficiency disease
Evidence codes: IAGP association of genotype and phenotype

Genes annotated directly (1):
- MRTFA (myocardin related transcription factor A): IAGP from ClinVar; IAGP from OMIM; IAGP from ClinVar PMID:25741868; 1 more
